# polyphosphate kinase activity

Organism: Escherichia coli K-12
Source: Gene Ontology annotations
Aspect: molecular function
Evidence codes: EXP inferred from experiment; IBA biological aspect of ancestor; IDA direct assay; IEA electronic annotation

Catalysis of the reaction: ATP + phosphate(n) = ADP + phosphate(n+1).

Genes annotated directly (1):
- ppk (polyphosphate kinase): enables, EXP PMID:10660553; EXP PMID:1331061; IDA PMID:2164013; EXP PMID:8962061; 2 more

Identifier: GO:0008976
Synonyms: polyphosphate polymerase activity
Parent terms: is a kinase activity; is a phosphotransferase activity, phosphate group as acceptor
